Organism: Rattus norvegicus
Source: Alliance of Genome Resources disease annotations
Evidence codes: IEA electronic annotation

Associated genes (1):
- Synj1 (synaptojanin 1): implicated via orthology, IEA based on SYNJ1 (Hsa)

Disease: developmental and epileptic encephalopathy 53
A developmental and epileptic encephalopathy characterized by infantile onset of intractable seizures, hypotonia, poor or absent global development, severe intellectual disability and spastic quadriplegia that has material basis in homozygous or compound heterozygous mutation in the SYNJ1 gene on chromosome 21q22.
Identifier: DOID:0080464
Synonyms: DEE53; early infantile epileptic encephalopathy 53; EIEE53
Parent terms: is a early infantile epileptic encephalopathy; is a autosomal recessive disease; is a developmental and epileptic encephalopathy
